Organism: Arabidopsis thaliana
Source: Gene Ontology annotations
Aspect: molecular function
Evidence codes: IBA biological aspect of ancestor; IEA electronic annotation

Genes annotated directly (1):
- AT5G51170 (U6 snRNA phosphodiesterase-like protein): enables, IBA; IEA

GO term: poly(U)-specific exoribonuclease activity, producing 3' uridine cyclic phosphate ends
Catalysis of the reaction: a 3'-end uridylyl-uridine-RNA = a 3'-end 2',3'-cyclophospho-uridine-RNA + uridine.
Identifier: GO:1990838
Parent terms: is a 3'-5'-RNA exonuclease activity
